# L-isoleucine catabolic process

Organism: Mus musculus
Source: Gene Ontology annotations
Aspect: biological process
Evidence codes: IBA biological aspect of ancestor; IDA direct assay; IEA electronic annotation; IMP mutant phenotype; ISO sequence orthology; ISS sequence or structural similarity

The chemical reactions and pathways resulting in the breakdown of L-isoleucine.

Genes annotated directly (9):
- Bckdha (branched chain ketoacid dehydrogenase E1, alpha polypeptide): involved in, IMP PMID:31435015
- Hsd17b10 (hydroxysteroid (17-beta) dehydrogenase 10): involved in, ISS; IEA; ISO; ISO PMID:12696021
- Bckdhb (branched chain ketoacid dehydrogenase E1, beta polypeptide): involved in, IMP PMID:31435015
- Bcat1 (branched chain aminotransferase 1, cytosolic): involved in, IDA PMID:14755340; IBA
- Bcat2 (branched chain aminotransferase 2, mitochondrial): acts upstream of or within, IMP PMID:17767905 | involved in, IMP PMID:14755340; IBA; ISO; IEA
- Acadsb (acyl-Coenzyme A dehydrogenase, short/branched chain): involved in, ISS; IEA; ISO; ISO PMID:6874697
- Acat1 (acetyl-Coenzyme A acetyltransferase 1): involved in, IEA; ISO; ISO PMID:1861461
- Dbt (dihydrolipoamide branched chain transacylase E2): involved in, IMP PMID:16579849
- Bckdk (branched chain ketoacid dehydrogenase kinase): involved in, ISO; IEA

Identifier: GO:0006550
Synonyms: isoleucine breakdown; isoleucine catabolism; isoleucine degradation
Parent terms: is a branched-chain amino acid catabolic process; is a proteinogenic amino acid catabolic process
